# cellular response to alkaline pH

Organism: Arabidopsis thaliana
Source: Gene Ontology annotations
Aspect: biological process
Evidence codes: IDA direct assay

Any process that results in a change in state or activity of a cell (in terms of movement, secretion, enzyme production, gene expression, etc.) as a result of a pH stimulus with pH > 7. pH is a measure of the acidity or basicity of an aqueous solution.

Genes annotated directly (2):
- PIN3 (Auxin efflux carrier family protein): acts upstream of or within, IDA PMID:36582637
- PIN7 (Auxin efflux carrier family protein): acts upstream of or within, IDA PMID:36582637

Identifier: GO:0071469
Synonyms: cellular response to basic pH
Parent terms: is a response to alkaline pH; is a cellular response to pH
